microRNA set: SARAF
Species: Homo sapiens
Database: miEAA, miRTarBase mature

microRNAs (23):
- hsa-miR-1276
- hsa-miR-1278
- hsa-miR-148b-3p
- hsa-miR-155-5p
- hsa-miR-192-5p
- hsa-miR-196a-5p
- hsa-miR-196b-5p
- hsa-miR-205-5p
- hsa-miR-2053
- hsa-miR-20a-5p
- hsa-miR-215-5p
- hsa-miR-3613-5p
- hsa-miR-4263
- hsa-miR-4311
- hsa-miR-4509
- hsa-miR-4744
- hsa-miR-4799-5p
- hsa-miR-493-5p
- hsa-miR-5003-3p
- hsa-miR-576-5p
- hsa-miR-583
- hsa-miR-615-3p
- hsa-miR-92a-3p
